GO term: cytolytic granule
Species: Danio rerio
Database: Gene Ontology annotations
Description: A specialized secretory lysosome that is present in cells with cytolytic capability such as cytotoxic T lymphocytes and natural killer cells. Cytolytic granules mediate the storage and regulated excretion of lytic molecules for killing of target cells.
Identifier: GO:0044194
Parent terms: is a lysosome
Aspect: cellular component
Evidence codes: IEA electronic annotation

Genes annotated directly (1):
- tial1 (TIA1 cytotoxic granule-associated RNA binding protein-like 1): located in, IEA
